microRNA set: ESCRT I complex (GO:0000813)
Species: Homo sapiens
Database: miEAA, GO Annotations indirect mature

microRNAs (246):
hsa-miR-6783-5p, hsa-miR-5586-3p, hsa-miR-20b-5p, hsa-miR-3666, hsa-miR-6515-5p, hsa-miR-373-5p, hsa-miR-33b-3p, hsa-miR-652-3p, hsa-miR-124-3p, hsa-miR-6800-3p, hsa-miR-519c-3p, hsa-miR-19a-3p, hsa-miR-378a-5p, hsa-miR-6821-3p, hsa-miR-3911, hsa-miR-301a-3p, hsa-miR-1185-5p, hsa-miR-6862-3p, hsa-miR-130b-3p, hsa-miR-3613-3p, hsa-miR-378f, hsa-miR-6765-3p, hsa-miR-4271, hsa-miR-505-5p, hsa-miR-6846-5p,
hsa-miR-4728-5p, hsa-miR-3139, hsa-miR-759, hsa-miR-4638-3p, hsa-miR-4752, hsa-miR-181a-5p, hsa-miR-514b-5p, hsa-miR-328-3p, hsa-miR-4269, hsa-miR-4472, hsa-miR-4514, hsa-miR-4789-3p, hsa-miR-519b-3p, hsa-miR-1255a, hsa-miR-7111-5p, hsa-miR-3937, hsa-miR-4477a, hsa-miR-642a-5p, hsa-miR-17-5p, hsa-miR-519a-3p, hsa-miR-6797-5p, hsa-miR-940, hsa-miR-181b-5p, hsa-miR-4295, hsa-miR-6893-5p,
hsa-miR-1255b-5p, hsa-miR-6165, hsa-miR-3174, hsa-miR-6770-5p, hsa-miR-4673, hsa-miR-625-5p, hsa-miR-3202, hsa-miR-6764-5p, hsa-miR-6728-3p, hsa-miR-4534, hsa-miR-4676-5p, hsa-miR-744-5p, hsa-miR-3179, hsa-miR-1296-3p, hsa-miR-194-3p, hsa-miR-877-3p, hsa-miR-4771, hsa-miR-6499-3p, hsa-miR-6883-5p, hsa-miR-3928-3p, hsa-miR-1324, hsa-miR-148b-3p, hsa-miR-152-3p, hsa-miR-5196-5p, hsa-let-7b-5p,
hsa-miR-8056, hsa-miR-6777-3p, hsa-miR-141-3p, hsa-miR-526b-3p, hsa-miR-5589-3p, hsa-miR-8082, hsa-miR-2276-3p, hsa-miR-4473, hsa-miR-30e-3p, hsa-miR-765, hsa-miR-371b-5p, hsa-miR-1178-3p, hsa-miR-4446-5p, hsa-miR-6890-3p, hsa-miR-5582-5p, hsa-miR-4645-5p, hsa-miR-8485, hsa-miR-298, hsa-miR-4665-5p, hsa-miR-34c-5p, hsa-miR-6768-5p, hsa-miR-1915-3p, hsa-miR-4731-5p, hsa-miR-8085, hsa-miR-181c-5p,
hsa-miR-34a-5p, hsa-miR-708-5p, hsa-miR-7106-5p, hsa-miR-571, hsa-miR-4666b, hsa-miR-93-5p, hsa-miR-371a-3p, hsa-miR-6715b-5p, hsa-miR-676-3p, hsa-miR-449a, hsa-miR-372-5p, hsa-miR-376c-5p, hsa-miR-20a-5p, hsa-miR-6825-5p, hsa-miR-454-3p, hsa-miR-19b-3p, hsa-miR-148a-3p, hsa-miR-130a-3p, hsa-miR-4430, hsa-miR-4789-5p, hsa-miR-4634, hsa-miR-197-3p, hsa-miR-147a, hsa-miR-4498, hsa-miR-500b-3p,
hsa-miR-513c-5p, hsa-miR-421, hsa-miR-6823-5p, hsa-miR-6510-5p, hsa-miR-4716-5p, hsa-miR-4747-5p, hsa-miR-378c, hsa-miR-4525, hsa-miR-7851-3p, hsa-miR-5693, hsa-miR-1273h-3p, hsa-miR-4695-3p, hsa-miR-4797-5p, hsa-miR-762, hsa-miR-1224-3p, hsa-miR-4487, hsa-miR-296-5p, hsa-miR-6731-5p, hsa-miR-376b-5p, hsa-miR-33a-5p, hsa-miR-4725-3p, hsa-miR-627-3p, hsa-miR-548e-5p, hsa-miR-4492, hsa-miR-483-3p,
hsa-miR-6805-5p, hsa-miR-371a-5p, hsa-miR-4755-5p, hsa-miR-378d, hsa-miR-5698, hsa-miR-1304-3p, hsa-miR-4671-3p, hsa-miR-331-3p, hsa-miR-6746-5p, hsa-miR-6848-5p, hsa-miR-7109-3p, hsa-miR-3665, hsa-miR-362-3p, hsa-miR-149-3p, hsa-miR-6724-5p, hsa-miR-378h, hsa-miR-4330, hsa-miR-4282, hsa-miR-6784-3p, hsa-miR-6832-3p, hsa-miR-6785-5p, hsa-miR-575, hsa-miR-329-3p, hsa-miR-3909, hsa-miR-378e,
hsa-miR-6852-3p, hsa-miR-3691-5p, hsa-miR-1275, hsa-miR-3934-5p, hsa-miR-106b-5p, hsa-miR-6790-3p, hsa-miR-6818-5p, hsa-miR-518c-5p, hsa-miR-371b-3p, hsa-miR-4723-5p, hsa-miR-6804-3p, hsa-miR-378a-3p, hsa-miR-6847-5p, hsa-miR-616-5p, hsa-miR-4447, hsa-miR-6808-5p, hsa-miR-6870-5p, hsa-miR-375-3p, hsa-miR-6858-3p, hsa-miR-3154, hsa-miR-422a, hsa-miR-6773-5p, hsa-miR-3175, hsa-miR-28-5p, hsa-miR-5001-5p,
hsa-miR-519d-3p, hsa-miR-5006-3p, hsa-miR-6771-3p, hsa-miR-181d-5p, hsa-miR-3652, hsa-miR-1976, hsa-miR-4276, hsa-miR-4739, hsa-miR-30a-3p, hsa-miR-301b-3p, hsa-miR-205-3p, hsa-miR-106a-5p, hsa-miR-185-3p, hsa-miR-3941, hsa-miR-2355-3p, hsa-miR-519e-3p, hsa-miR-449b-5p, hsa-miR-1253, hsa-miR-4495, hsa-miR-4709-5p, hsa-miR-122b-5p, hsa-miR-18a-5p, hsa-miR-30d-3p, hsa-miR-6852-5p, hsa-miR-5010-5p,
hsa-miR-4802-5p, hsa-miR-4692, hsa-miR-509-5p, hsa-miR-644a, hsa-miR-1249-5p, hsa-miR-603, hsa-miR-378b, hsa-miR-378i, hsa-miR-6744-5p, hsa-miR-1825, hsa-miR-3679-5p, hsa-miR-219a-1-3p, hsa-miR-4449, hsa-miR-767-3p, hsa-miR-7515, hsa-miR-6828-3p, hsa-miR-4662a-5p, hsa-miR-6780b-5p, hsa-miR-4690-5p, hsa-miR-3166, hsa-miR-515-3p
